DQX1 (Homo sapiens): relations recorded in curated interaction databases

DQX1 interacts with AMBRA1 (BioGRID) [PMID 33961781]; APPBP2 (IntAct/BioGRID) [PMID 28514442]; CFTR (IntAct) [PMID 35156780]; DCAF6 (BioGRID) [PMID 33961781]; FBXO30 (IntAct/BioGRID) [PMID 28514442, 33961781]; KIF1A (IntAct/BioGRID) [PMID 28514442, 33961781]; LRIF1 (IntAct/BioGRID) [PMID 28514442, 33961781]; MTO1 (IntAct/BioGRID) [PMID 28514442, 33961781]; MYO5C (IntAct/BioGRID) [PMID 28514442, 33961781]; MYO9A (IntAct/BioGRID) [PMID 28514442, 33961781]; MYO9B (IntAct/BioGRID) [PMID 28514442, 33961781]; NDUFA3 (IntAct/BioGRID) [PMID 28514442]; PEAK1 (IntAct/BioGRID) [PMID 28514442, 33961781]; PER1 (IntAct/BioGRID) [PMID 28514442, 33961781]; PRR14L (BioGRID) [PMID 33961781]; PSMG4 (IntAct/BioGRID) [PMID 28514442, 33961781]; REXO5 (IntAct/BioGRID) [PMID 28514442, 33961781]; RNF123 (BioGRID) [PMID 29676528].